# response to salt

Organism: Sus scrofa
Source: Gene Ontology annotations
Aspect: biological process
Evidence codes: IEA electronic annotation

Any process that results in a change in state or activity of a cell or an organism (in terms of movement, secretion, enzyme production, gene expression, etc.) as a result of a salt stimulus.

Genes annotated directly (2):
- NPR2 (natriuretic peptide receptor 2): involved in, IEA
- SLC12A3 (solute carrier family 12 member 3): involved in, IEA

Further genes annotated to more specific terms (7):
ANKH, DAXX, EDNRB, FGF23, HNRNPA1, HSF1, MAPK13

Identifier: GO:1902074
Parent terms: is a response to chemical
Child terms with annotated genes: cellular response to salt (4); response to sodium arsenite (4); response to sodium phosphate (3)
